GO term: cytoskeletal adaptor activity
Species: Sus scrofa
Database: Gene Ontology annotations
Description: The binding activity of a protein that brings together a cytoskeletal protein (either a microtubule or actin filament, spindle pole body, or protein directly bound to them) and one or more other molecules, permitting them to function in a coordinated way.
Identifier: GO:0008093
Parent terms: is a protein-macromolecule adaptor activity
Child terms with annotated genes: cytoskeletal protein-membrane anchor activity (6)
Aspect: molecular function
Evidence codes: IBA biological aspect of ancestor; IEA electronic annotation; ISS sequence or structural similarity

Genes annotated directly (3):
- BICD1 (BICD cargo adaptor 1): enables, IEA; IBA
- GAS2L1 (growth arrest specific 2 like 1): enables, ISS
- ANK1 (ankyrin 1): enables, IBA; IEA

Genes annotated directly: enables, IEA (6):
ADD2, BAIAP2, BICD2, MAP1A, MARK4, MICALL1

Genes annotated directly: enables, IBA (4):
CEP57 INSC CEP57L1 F1SMH1

Further genes annotated to more specific terms (6):
ACTR1A ACTR1B DCTN2 HIP1 HIP1R JUP
